Gene list: GOCC_OXOGLUTARATE_DEHYDROGENASE_COMPLEX
Species: Homo sapiens
Database: MSigDB 2026.2.Hs, GO cellular component
Description: oxoglutarate dehydrogenase complex
Exact source: GO:0045252

Members (8):
OGDH DLST OGDHL KGD4 BCKDK KAT2A DLD ABHD11
